Organism: Xenopus tropicalis
Source: Alliance of Genome Resources disease annotations
Evidence codes: IEA electronic annotation

Associated genes (4):
- slc25a5 (solute carrier family 25 member 5): implicated via orthology, IEA based on PET9 (Sce)
- slc25a4 (solute carrier family 25 member 4): implicated via orthology, IEA based on PET9 (Sce)
- agk (acylglycerol kinase): implicated via orthology, IEA based on AGK (Hsa)
- timm29 (translocase of inner mitochondrial membrane 29): implicated via orthology, IEA based on Timm29 (Dme)

Disease: Sengers syndrome
A mitochondrial DNA depletion syndrome that is characterized by congenital cataracts, hypertrophic cardiomyopathy, skeletal myopathy, exercise intolerance, and lactic acidosis, but normal mental development, and has material basis in autosomal recessive inheritance of homozygous or compound heterozygous mutation in the acylglycerol kinase gene on chromosome 7q34.
Identifier: DOID:0080132
Synonyms: cataract and cardiomyopathy; mitochondrial DNA depletion syndrome 10; mitochondrial DNA depletion syndrome 10 (cardiomyopathic type); MTDPS10
Parent terms: is a cardiomyopathy; is a autosomal recessive disease; is a mitochondrial DNA depletion syndrome; is a cataract
